Organism: Homo sapiens
Source: DisGeNET, all sources
Class: Disease or Syndrome

Score 0.3 or more (9):
APAF1, CASP3, CASP9, COL2A1, HP, IFNA2, PRKCQ, AIFM1, CRB1

Score below 0.1, mostly text-mined (8):
PLXNA2 ARMS2 ABCA4 CFH OCA2 SLC2A1 VEGFA PEA15

Disease: Retinal Pigment Epithelial Detachment
UMLS: C0339546
